Transcription factor: ZNF382 (zinc finger protein 382)
Species: Homo sapiens
Database: ChEA3 tissue library, muscle
Content: genes co-expressed with the factor in samples of this tissue

Co-expressed genes (300):
ZKSCAN3, LRRC57, ZNF713, ZNF347, ZNF8, ZNF793, HELB, FAM227A, CDKL5, CCDC30, NPFFR1, ZNF562, ZBTB8B, LINC02898, ZNF493, SLFN12L, LCLAT1, RP11-307A17.2, KIR3DX1, ZNF200, FAM221A, SLC27A5, NOPCHAP1, ZNF431, RP5-1000K24.2,
GALR1, NIBAN3, MCF2L2, ZNF506, C2orf81, RPAP2, NWD1, CA5A, ZNF445, ADGRF1, OLA1P3, UGT1A1, ZDHHC15, SHC4, STK33, CRYBB2P1, KIAA1328, INTU, ZNF519, C4BPB, DPY19L2P2, SLC35E3, SFXN2, C12orf76, FSIP2,
RP11-124L9.2, AC008072.1, FAM228B, KLRD1, ATP9B, SSTR2, EYS, TSPAN10, CEP43, HTRA4, CCDC125, WHAMMP3, SPATA6L, AL023806.1, ZNF788P, ZNF426, HINFP, SPEF2, RP11-47I22.4, MGAT4C, PCDHA4, RP11-111M22.2, CFAP221, RDH16, DISP2,
PDE6A, RP11-169L17.3, EPPIN, ADAMTSL3, KIF6, ACBD7, EFCAB3, ZNF675, TPH2, SLC14A2, FRK, FGF13, OPHN1, SFT2D2, TCAF2, OR7D2, TEX9, WDPCP, RASEF, KYNU, RP11-455G16.1, SCART1, SLC4A8, ODF2L, ZSCAN30,
RP11-10O17.1, ZNF480, MTRFR, CYP3A5, CCDC122, ORC4, UNC80, ALG11, PPP5D1P, ZNF26, PEX26, ZNF429, ZNF670-ZNF695, SLC6A20, SACK1F, ZNF471, FAM241A, CFAP69, WTIP, CTCFL, TSLIG3C, ZNF660, KPNA5, SPN, ASB3,
LRRC74B, CLEC2D, MAGI2, XRCC2, HTN3, CLN5, B4GALNT2, RP11-74M13.4, HSD17B2, GSTO2, SMAD2, CYB5R5, ADH4, KCNV1, ZNF780A, ACSM2A, NANOG, RP11-536C10.3, PLEKHD1, KIAA2012, RAD51D, SULT1B1, RP11-153I24.5, ZNF891, DDHD1,
MIPOL1, ZNF101, GYG2P1, TRMT9B, ITK, TMEM212, TMEM192, CTD-2554C21.2, IGFL4, SHPRH, ZNF430, RP11-749H20.3, CYB5R4, ERVW-1, MRPS17P1, ZNF765, NME7, CYP4F8, BCAS4, ASTN2, RILPL2, MMS22L, RP11-153M7.3, ZNF470, REDIC1,
PARP15, POU5F2, PXYLP1, DNAH7, MTO1, LY9, IQCF3, SLC22A25, RP1-76C18.1, SULT1C5P, ARHGAP15, GLB1L3, PRDM7, ZFP14, CCDC144A, BLOC1S6, AC073065.3, HTN1, ANXA13, ANKRD36BP2, SRD5A1, C4orf36, EFHC1, IYD, MACROD2,
HYKK, SIGLEC8, ATXN3, HLA-DQA1, PRDM5, ZNF37A, PATE4, AP002962.1, ANKLE1, CFAP54, ZC3H11D, ZNF665, INO80C, PAAF1, FTO, TBC1D32, CTC-281F24.3, FRRS1L, FAM47E, IKZF3, GLIPR1L2, CCDC148, ZNF527, ZNF37BP, EFCAB6,
UTS2B, PGBD2, SCIN, ZNF549, RPS6KA5, PLPP2, TCF23, RP11-308D16.2, TMEM45A, CCDC169, WDR31, CAPS, GPALPP1, HERC2P8, ABHD12B, ZNF225, TBC1D8B, FBXO15, FCRL5, SLC9A4, DDX25, HERC2P5, SIGLEC10, MORC4, PDE12,
CATSPERG, GNRHR2, CA5B, C8orf34, APOL4, TOGARAM2, AKR1B15, DELEC1, SCAI, POTEC, MOBP, RP11-646I6.3, LRRTM4, WDR93, SLC19A4P, RP11-226E21.4, SSBP2, XKR9, NXNL2, EFCAB12, NANOGP1, CFAP97D1, TCTN1, POU2AF1, WHAMMP2,
NOS2P3, CSMD3, CYP46A1, NAPG, TMEM236, MAB21L3, XKR4, HCAR1, CTD-2311M21.2, SPP2, EPB41L4A, ZNF483, CCSER1, LYPD5, CD226, CLLU1, SLC28A2, TRAPPC3L, FOXL2NB, LDHAL6CP, CYSLTR1, DNAAF1, DCDC1, ADAM32, HLA-L
